Organism: Xenopus laevis
Source: Gene Ontology annotations
Aspect: biological process
Evidence codes: IEA electronic annotation; ISS sequence or structural similarity

Genes annotated directly (1):
- htr1a.L (5-hydroxytryptamine (serotonin) receptor 1A, G protein-coupled L homeolog): acts upstream of or within, ISS

Genes annotated directly: acts upstream of or within, IEA (4):
- htr1f.S (5-hydroxytryptamine (serotonin) receptor 1F, G protein-coupled S homeolog)
- htr1e.S (5-hydroxytryptamine (serotonin) receptor 1E, G protein-coupled S homeolog)
- htr1f.L (5-hydroxytryptamine (serotonin) receptor 1F, G protein-coupled L homeolog)
- htr1e.L (5-hydroxytryptamine (serotonin) receptor 1E, G protein-coupled L homeolog)

GO term: adenylate cyclase-inhibiting serotonin receptor signaling pathway
An adenylate cyclase-inhibiting G protein-coupled receptor signaling pathway initiated by serotonin binding to its receptor, and ending with the regulation of a downstream cellular process.
Identifier: GO:0007198
Synonyms: serotonin receptor, adenylate cyclase inhibiting pathway
Parent terms: is a adenylate cyclase-inhibiting G protein-coupled receptor signaling pathway; is a G protein-coupled serotonin receptor signaling pathway
